HCT-15 cell
Homo sapiens, Enrichr library Tissue Protein Expression from ProteomicsDB

Set type: proteins with high abundance in a cell line or tissue by mass spectrometry
Resource: https://www.proteomicsdb.org/

Genes (301):
PHLDA2, TUBA4B, DPYSL4, ANKRD35, CLPSL1, GLB1L2, OR5K4, CEACAM16, IQCJ, KIF16B, ALG10, RAET1E, SLC27A2, KTI12, FBXO30, CLEC16A, CCR4, SLC35F3, CYP26C1, IFIT2, SKA1, FANCB, SPINT1, EFHB, WDR81,
UBE2V1, SAP30, HMMR, PGAP1, COL13A1, C2CD2, CYBB, POU2F1, SLC35D3, PIAS4, TOR2A, ACVR1C, HDAC4, R3HDM1, MARVELD1, ABCB1, ALDH3A1, URGCP, ARHGEF5, TTC21B, NYAP1, HGFAC, DENND4C, MUC16, PPP1R3B,
RRP1, AMHR2, EMC9, POU5F2, C8orf34, TSPAN8, ARHGEF6, HSD17B14, NLRP2, ORC6, SMC5, PRSS8, PARPBP, SERPINB3, ZCCHC8, MLLT1, DNAH10, LRRC1, ERO1B, CEP350, CMKLR2, URI1, PLIN4, CHEK1, S100A7,
SBF1, SLAIN1, FPGS, ARMCX4, INTS2, C19orf53, CCNT2, WRAP53, RFK, PTGIR, PRDM2, ABCA3, BMP6, NCAPH2, SOX17, TBCCD1, FHAD1, GDE1, FEZF2, MUC19, FBXW12, CLDN7, ASPRV1, PUS7L, SH3BP4,
FHIP1B, GDPD3, TRANK1, KIF18A, SPTA1, ELP3, ANKMY2, ALKBH7, FASTKD3, RHPN2, F8A1, CLEC3A, GTPBP3, GIMAP7, OR52N5, VIL1, GPRC5B, PI4K2B, NPHS1, TESK1, MYO5C, LCE3D, ADGRG3, CIRSR, TBC1D4,
POP5, RPGRIP1L, WNT10A, NAIP, SLBP, OSR2, ZNF701, CDK10, ZFAND2B, SETD1B, TTK, CCNQ, CACNA2D4, GEMIN2, CLIP4, ZNF658B, C2orf69, RBL1, RBMXL2, UGGT2, RAD1, DNAH2, CEP43, CDC42BPA, BPTF,
FAT1, RAB17, BDNF, SLC38A1, ZC3H7B, FEM1B, PIK3CG, ANTXR2, TRIM46, FRMPD4, CLMN, METTL16, ZMYND19, ZNF26, DNAH5, POGK, CXADR, ERC2, KRT6B, PSMC3IP, ZNF703, SULF1, ANXA2P2, DOK3, HMGCR,
CHD9, CFHR5, RYR3, SLC50A1, OR1L8, USP16, LRCH1, MYO5A, ANK3, ZFHX3, NF2, FLT1, VIT, NKX6-2, SELENOI, PIGB, ARHGEF16, FRMD8, HDAC5, ZNF761, FAM174A, SGPP1, BMPR1A, MITD1, ELF1,
E2F4, CTSW, CLDN4, OBSL1, CCDC116, DGKE, ESPNL, MYOC, DPP6, CWC22, DIAPH3, OR6N2, PRAMEF20, PFKFB2, TSPYL6, PRKD3, RTKN, OTOG, DAGLA, SIGLEC8, ANKRD11, COX6A2, MARCHF7, SMC6, STAG1,
SLC28A3, PLBD1, CCNL1, IL31, CA14, KIAA1549, TPSG1, PHKA1, HAO2, ZSWIM9, GLP1R, S100A14, LLGL2, ABCC10, RBM47, CHPF, SLC35B1, TMEM215, MED27, CTNNA3, VSNL1, SPECC1, LRRC41, ST14, P4HTM,
ENOX1, RAB20, FAM169A, INTS6L, ZFAND3, C9orf152, TEC, KEAP1, PKP2, ESRP2, EGLN3, GHRH, APBB2, ACSM5, CUEDC2, USP9Y, IFT88, UNC119B, C9orf40, CCDC154, NYX, GALC, DSCR8, EXT2, FRY,
TYRO3, RPL22L1, CSRNP3, PXK, PIGW, EML5, BCL2L12, CLK1, TAFA1, ZNF41, SOST, TGM3, MCM9, TADA2B, NSMCE1, TIMM17A, CCDC83, ABCB11, AIF1L, FRMD7, LYSMD2, CLRN2, AP1S3, GET1, POLRMT,
IVNS1ABP
